Organism: Candida tropicalis MYA-3404
Source: Gene Ontology annotations
Aspect: molecular function
Evidence codes: IEA electronic annotation

Genes annotated directly (1):
- CTRG_00088 (uncharacterized protein): enables, IEA

GO term: clathrin binding
Binding to a clathrin heavy or light chain, the main components of the coat of coated vesicles and coated pits, and which also occurs in synaptic vesicles.
Identifier: GO:0030276
Parent terms: is a protein binding
